Term: autoimmune disease of blood
Species: Homo sapiens
Database: DISEASES (Jensen lab), knowledge channel; confidence from 1 to 5
Description: An autoimmune disease that is the abnormal functioning of the immune system that causes your immune system to produce antibodies or T cells against cells and/or tissues in the blood.
Identifier: DOID:0060050
Parent terms: is a autoimmune disease
Child terms with annotated genes: granulomatosis with polyangiitis (1)

Genes annotated directly (1):
- HLA-DPB1 (major histocompatibility complex, class II, DP beta 1): confidence 5, MedlinePlus
